GO term: regulation of positive thymic T cell selection
Species: Homo sapiens
Database: Gene Ontology annotations
Description: Any process that modulates the frequency, rate or extent of positive thymic T cell selection.
Identifier: GO:1902232
Synonyms: regulation of positive thymic T lymphocyte selection; regulation of positive thymic T-cell selection; regulation of positive thymic T-lymphocyte selection
Parent terms: is a regulation of T cell differentiation in thymus
Regulates: regulates positive thymic T cell selection
Child terms with annotated genes: negative regulation of positive thymic T cell selection (1)
Aspect: biological process
Evidence codes: IEA electronic annotation; ISS sequence or structural similarity

Genes annotated directly (2):
- TOX (thymocyte selection associated high mobility group box): involved in, ISS; IEA
- FOXN1 (forkhead box N1): involved in, IEA

Further genes annotated to more specific terms (1):
PTPN2
